Organism: Homo sapiens
Source: singleCellBase
Tissue: Liver

Markers, PMID 32479746 (2):
- TNFRSF4 (TNF receptor superfamily member 4)
- LEF1 (lymphoid enhancer binding factor 1)

Markers, PMID 31588021 (5):
- GZMB (granzyme B)
- GZMA (granzyme A)
- CD4 (CD4 molecule)
- PRF1 (perforin 1)
- GZMH (granzyme H)

Markers, PMID 32505533 (3):
CTLA4, IGIT, TNFRSF18

Markers, PMID 33298893 (3):
CCR7, TCF7, IL7R

Markers, PMID 33298893 (3):
- TIGIT (T cell immunoreceptor with Ig and ITIM domains)
- FOXP3 (forkhead box P3)
- CTLA4 (cytotoxic T-lymphocyte associated protein 4)

Markers, PMID 33298893 (3):
- CCL5 (C-C motif chemokine ligand 5)
- GZMA (granzyme A)
- GZMK (granzyme K)

Markers, PMID 33298893 (3):
FGFBP2, GNLY, NKG7

Markers, PMID 33298893 (3):
IFIT1, IFIT2, IFIT3

Markers, PMID 33357445 (3):
- CD27 (CD27 molecule)
- FOXP3 (forkhead box P3)
- LAIR2 (leukocyte associated immunoglobulin like receptor 2)

Markers, PMID 33357445 (3):
ICOS, LAYN, TNFRSF9

Markers, PMID 33357445 (1):
- CCR7 (C-C motif chemokine receptor 7)

Markers, PMID 33357445 (1):
IL2

Cell type: CD4 T cells, Liver
Subtypes: Activated CD4 T cells; CD4 cytotoxicity T cells; CD4 Tregs; CD4_c1; CD4_c2; CD4_c3; CD4_c4; CD4_c5; Treg FOXP3; Treg LAYN; CD4 CCR7; CD4 IL2
Papers: Host-Viral Infection Maps Reveal Signatures of Severe COVID-19 Patients | Tumor Cell Biodiversity Drives Microenvironmental Reprogramming in Liver Cancer | Single cell transcriptomic architecture and intercellular crosstalk of Human intrahepatic cholangiocarcinoma | Global immune characterization of HBV/HCVrelated hepatocellular carcinoma identifies macrophage and T-cell subsets associated with disease progression | Single-cell landscape of the ecosystem in early-relapse hepatocellular carcinoma
